Relations of Homo sapiens ERCC5 in curated interaction databases, through Pathway Commons

ERCC5 interacts with APEX1 (BioGRID) [PMID 34079125]; BCL6 (IntAct/BioGRID) [PMID 16147992]; BRCA1 (BioGRID) [PMID 26833090]; BRCA2 (BioGRID) [PMID 26833090]; CCNH (IntAct/BioGRID) [PMID 26186194, 28514442, 33961781]; CDC5L (BioGRID) [PMID 35831314]; CDC7 (BioGRID) [PMID 35271311]; CDK7 (IntAct/BioGRID) [PMID 17643375, 23602568, 29568061, 32707033, 33961781, 35271311 and 1 more]; CENPA (BioGRID) [PMID 34079125]; CLK1 (BioGRID) [PMID 36736316]; CLK2 (BioGRID) [PMID 36736316]; CLK3 (BioGRID) [PMID 36736316]; CSNK2A1 (BioGRID) [PMID 33961781]; CSNK2A2 (BioGRID) [PMID 33961781]; DHX40 (BioGRID) [PMID 34079125]; DTL (BioGRID) [PMID 25483071]; DYRK1A (BioGRID) [PMID 31024071]; EFTUD2 (BioGRID) [PMID 28515276]; ERCC2 (DIP/BioGRID/HPRD) [PMID 8652557, 32245994]; ERCC3 (IntAct/DIP/BioGRID) [PMID 8652557, 17643375, 28514442, 33961781]; ERCC6 (DIP/BioGRID/HPRD) [PMID 8652557, 16246722, 16916636]; EWSR1 (IntAct/BioGRID/HPRD) [PMID 16713569]; GADD45A (IntAct/DIP) [PMID 17268471]; GTF2H1 (DIP/BioGRID/HPRD) [PMID 8652557, 11259578, 15195146, 33961781]; GTF2H2 (DIP/BioGRID) [PMID 8652557, 33961781].
ERCC5 interacts with GTF2H3 (BioGRID) [PMID 33961781]; GTF2H4 (BioGRID/HPRD) [PMID 16246722, 33961781]; GTF2H5 (IntAct/BioGRID) [PMID 26496610]; H2BC10 (BioGRID) [PMID 34079125]; H2BC4 (BioGRID) [PMID 34079125]; H2BC6 (BioGRID) [PMID 34079125]; H2BC7 (BioGRID) [PMID 34079125]; H2BC8 (BioGRID) [PMID 34079125]; HNF4A (BIND) [PMID 14988562]; HSPB1 (IntAct/BioGRID) [PMID 25277244]; LRPPRC (IntAct/BioGRID) [PMID 26496610]; MNAT1 (BioGRID) [PMID 33961781]; MOB3C (BioGRID) [PMID 37536630]; NTHL1 (BioGRID/HPRD) [PMID 9927729, 15358233]; NUP43 (BioGRID) [PMID 37689310]; PALB2 (BioGRID) [PMID 26833090]; PCNA (DIP/BioGRID/HPRD) [PMID 9305916, 10408173]; PIDD1 (BioGRID) [PMID 21415862]; PLRG1 (BioGRID) [PMID 35831314]; POLR2A (BioGRID/HPRD) [PMID 16246722, 16916636]; PRPF19 (BioGRID) [PMID 35831314]; RAD51 (BioGRID) [PMID 26833090]; RPA1 (BioGRID) [PMID 35831314]; RPA2 (BioGRID) [PMID 35831314]; RPL31 (BioGRID) [PMID 34079125].
ERCC5 interacts with SMG7 (BioGRID) [PMID 29395067]; SNX27 (BioGRID) [PMID 34315543]; SPTA1 (BioGRID) [PMID 16889989]; TAF1 (BIND) [PMID 12808131]; TAF10 (BioGRID) [PMID 17643375]; TERF2IP (BioGRID) [PMID 34079125]; TGS1 (IntAct/BioGRID) [PMID 26496610]; TIPARP (BioGRID) [PMID 35439318]; WDR77 (BioGRID) [PMID 28977470]; XPA (BioGRID) [PMID 35831314]; ZRANB1 (BioGRID) [PMID 35944360].